# nose

Organism: Homo sapiens
Source: Harmonizome dataset TISSUES Text-mining Tissue Protein Expression Evidence Scores
Set type: tissue
Association: protein-tissue associations from automated text-mining of biomedical literature
Measurement: association by text-mining

1a: The part of the face that bears the nostrils and covers the anterior part of the nasal cavity; broadly: this part together with the nasal cavity. 1b: The anterior part of the head at the top or end of the muzzle: snout, proboscis. 2: The vertebrate olfactory organ. (BRENDA Tissue and Enzyme Source Ontology, BTO_0000840)

Genes (975):
BPIFA1 CFTR DCXR CNGA2 RNASE3 TMTC1 CNGA4 TAC1 CYP2A13 ASCL1 ADCY2 MUC5B CNGB1 HRH1 ANO2 NPS CYP2A6 CD79A GAP43 BPI GNRH1 CALCA RIC8B EBF1 ICAM1
SLC22A20P NPY BPIFA2 TSLP UGT2A1 NEUROG1 IL5 CSF2 CALM2 CALM3 CALM1 ALB ADCY3 BPIFB4 GUCY2D BPIFB3 CD4 ZNF423 OLFM2 IL1B ANOS1 GCDH CNGA3 NGF NCAM1
NCALD TH KNG1 VIP LHX2 KIRREL2 CYP2B6 CALB2 LTF GNGT2 ROBO2 ENO2 LYZ KIF22 CMA1 PCNA CXCL8 SCGB1A1 SCGB1C1 U2SURP TNF CLCA1 LBP NGFR TAAR2
NES BDNF TGFB1 CD68 CYP2E1 MRPL4 TRAPPC5 IL4 OR51E2 TRPM5 PDE1C TRPV1 OCLN PAX6 OR6Y1 MMP9 GLB1 SEMA3A INS OR1D2 ALPP POR FEZF1 SCGB1D4 CLDN1
UMODL1 GSTA3 CCR3 GSTA4 GSTA2 CLDN7 BEX2 OR2H1 NEUROD1 GSTA1 ELANE GRK3 PTGDR2 ZNF521 BEX1 LGALS4 MARVELD2 TJP1 PRTN3 SIX1 DEFB4A DECR1 LCN1 CLCA4 TAAR5
CYP2F1 CFAP57 HDC RTP2 GDF11 IGSF8 HES5 CLCA2 EPX AQP5 ACTB TAAR1 TBX21 DLX5 HPGDS TLR4 S100A5 NRP1 FOS GATA3 ACTG1 CALB1 NSUN3 NSUN4 OR3A1
VN1R1 NSUN6 NRP2 MME TACR1 TLR3 FN1 MECP2 MED28 EBF3 TSHZ1 DRC2 CEP290 TLR2 LMLN SERPINE2 TIMP1 GFAP LRRC3B BBS4 NSUN7 DRAXIN CCL17 DNAI1 STAM2
APLP2 MPO FGFR1 SLC35A2 BEST2 NTF3 MIR187 VCAM1 FOXG1 MMP2 LGALS1 SYP OR2W3 EMX1 PTGDS CYP1A2 NXNL2 SLPI PLCXD3 MUC2 SEC11A EBF2 FGF2 CCL24 FOXP3
SUCLG2 IARS1 SEMA3F ADH5 TRPA1 CASP3 CXCL10 SMAD1 TSPO CYSLTR2 EPHA5 P2RY2 MAP1B BPIFB1 HMOX2 TRPV3 AMER3 SDAD1 CCL11 CLCN3 CAPS TIMP2 ATF5 B3GNT1 NPR1
PRNP NR3C1 EMX2 OR4N4 AGAP2 NOTCH1 MCM8 MNX1 TRPM8 TAAR6 NOS3 NPY1R ALPG NMNAT2 CNGA1 ALPL TAX1BP1 DNAH8 F2RL1 GNAT3 STOM SLC24A1 GUCY2C RAP1GAP2 NFIC
NFIX IVNS1ABP PPIG BPIFB2 EBF4 USP12 ALDH1A3 PCDH11Y GNRHR HNMT HRH3 AREG EGFR CDH1 SCGB2A1 ADAT3 KIRREL3 EFNA3 B3GAT2 MMD GUCY1A2 GUCY1B2 GNA15 SAMD4B ATP6V1E1
ACHE RIPPLY3 PLCB2 CDH2 PCDH11X GNA11 FOXJ1 DNAH5 CYP4B1 CYP1A1 UGT2A3 NFIA UGT1A7 CCL13 ANO1 MYO7A TNC UGT1A10 UGT1A8 UGT1A5 FEZF2 NPPC B9D2 UGT1A4 PROKR2
GUCY2F IL6 GPR27 SCNN1A H2BC21 KLF7 PTGS2 NDUFA9 CST4 IL32 MIRLET7E DNTT DYNC2LI1 PRDX6 UGT1A9 HES6 DEFB1 S100A7 PLCD3 EML5 RPS6KA1 REG3G DDX21 CST1 MUC4
UBXN1 NOD1 OTX2 STATH MYOC IK MAPT DSCAM CD86 SCARB2 CCL5 LAP3 MSX1 CAMP CYP2S1 SLC22A8 MX1 DNAAF11 CCL26 CCL2 CCL20 KRT14 CREB1 ERMN SELE
SORD ACVRL1 SQOR INSM1 CA2 POMC CHD7 HSPA4 IL13 CD36 SLC22A9 B3GAT1 CA6 UGT1A1 CARD17P PDE1A CDC37L1 CNTN2 STAT6 TLR9 NPR2 SIX5 NDUFB11 NOS2 RNASE2
MEGF11 RAX2 IL17D NXNL1 KCNT2 ELAVL3 PCDH10 GCLC TBXA2R SST UGT1A3 SCARB1 HRH4 TNFRSF14 SIAH2 RTP1 SIX4 MUC16 TACR2 KRT8 EYA2 SLC15A4 BPIFC C2CD4B CA11
CXCL2 ATP6V1B2 IFT122 GNRHR2 SPG21 IFT140 IFT52 DRC4 ZNF195 TP53 NOTCH2NLA NOTCH2 PCDH20 ABI3BP HAND1 LCMT2 FOXA1 SPRR1B MECOM CRMP1 CETN2 MXD4 GRM1 TIMD4 PIK3CB
GAL JUN NSUN5 GJA1 RGS3 GNAQ ABLIM1 IGSF9 RIGI KLF10 ULBP3 KRT10 APOE DBH SOD2 TTC8 CLC HMOX1 IGF1 NRTN VEGFA ADAM21 GDNF PDE4A AQP3
PLXDC2 SUCLG1 CETN3 KRTDAP MAP2 SCN9A COLQ RTN4RL1 NEUROG2 CXCL6 DSCAML1 OR51E1 IFNA1 GJD2 KDM1A NPAT OLFM4 ERBB4 PCDH19 RHO ACP3 CA14 DEFB103A NLRC3 GNRH2
TMPO IL17A ANXA1 PDE5A PTGER4 XPNPEP1 OR1J2 LGR5 P2RX1 TFF1 AICDA CCL7 NFIB DUOX2 CCL8 TST IRF7 P2RX3 TUBA1A SULT1C2 AQP4 ABCB1 RPGR GRP DES
FGF1 TGFB2 CNTF CCL19 HMCN1 NEFM DMKN ATP6V1A PANX1 MYBL1 CXCL1 EFEMP1 PAX3 HSF4 JPH4 ADIPOR1 IL10 SCNN1G KRT77 BMP2 PACS1 OS9 CAT NOCT GNAO1
HRH2 CNTLN CDH15 HSPA8 PSPN P2RY11 PPAN-P2RY11 APLP1 OAS1 FGF8 GUCY1A1 GAPDH TRPV4 MAB21L1 DEFB103B ADCY8 TERT RYK NOD2 MYCBP2 AOC3 MLANA MUC19 RASGRP4 SALL3
DDX19B LFNG USH2A ARRB2 TNFSF4 CYP20A1 DPYSL5 RBFOX3 CD80 GPR162 FZD7 SDHD LGALS7 EGLN2 CLDN4 AQP1 RFC1 CAPZA1 KRT18 SARM1 CCL28 TESC CHGA KRT15 SRSF10
CHAT DACH2 NRCAM CD1C TRIM33 ADRB2 OLFML3 DNAH9 NQO1 PTPRZ1 ARL3 PAX7 ACE IFT57 NAV2 OIT3 SIM2 ATP5MC3 CD22 CD40 SLC26A8 NAAA LTC4S COL17A1 SPA17
BTG4 EFNA5 CYP2J2 CYP3A4 LAMB2 RAG1 TET3 GJB4 OCM2 PCNT GUCY1B1 EDN1 IL9R REEP1 CITED2 CDH10 CDKN2D OCM CTH AMER1 SLC24A4 CCL3 RBP2 CRABP2 PTGS1
GOPC CHIA RNASE7 DSG3 SOCS5 AQP12B MS4A2 MARCHF7 AVPR1B ELK4 UNCX TRO KIFAP3 IL1RAPL1 CROCC CYP26B1 CNTN4 AQR ACTL6A PDE6C ANKRD11 NEU4 SEMA4C OLIG3 STMN2
SLC16A7 IGKV1-17 MKS1 ANXA4 SEMA4B UBE3C DMBX1 BIN3 DNMT3A BAX KCNN2 EBAG9 CELSR2 RNF25 NOTCH3 NFAM1 SYNPR PITPNM1 MCF2 ROBO1 COL26A1 ARTN DNAJB1 FST ENTPD2
PLA2G2E DPF2 EPHB2 EMILIN1 CHIT1 CEBPZ AOAH NOTCH4 NEUROD6 PRKRA DCBLD2 NEUROD4 LAX1 AGO2 KIF14 KAT5 SLC5A7 PLA2G2A FLNC ADGRE3 RORC MIRLET7C FLG NEUROD2 CFH
SPINK5 ALOX5 RGS1 LGALS7B IL22RA1 IL33 SCGB2A2 HIF1A HMX2 PRDX4 STK38 GALC CYSLTR1 FRY DEFA5 MAP9 IL17RD CDKN2C NPPB LTB4R ESPN DNAJC5 SCGB1D2 RYBP C5AR1
NPPA MUC7 AQP12A DSG2 POSTN P4HTM OLIG2 PLEKHG5 IL3 NOVA1 NOX4 OR10T2 CD209 SCGB3A2 SRCIN1 KRT6B SYK SMC1A MRC1 CKMT1B BTNL2 FAF1 NSMF MPDZ SOX2
SELP MMP1 CD7 RRM2 FCER1A DUSP6 SMAD2 ERH KIF17 PLXNB2 YBX2 GAD2 KIF3B TAC4 PLXNA3 CPA4 ZCCHC7 UBP1 OR4F29 MSX2 TOM1 TUBB2A KCNN3 CD163 CELSR1
HSPD1 CD19 LGALS9 RGS2 TFF3 HACD1 PTHLH MMRN1 SCN8A CLEC4C MAP6 TIMP4 CNGB3 CD300A CRY2 HBG2 ALOX5AP PHYH NARS1 LIFR POMP S100A8 HOMER2 KRT7 FLT1
PPIF AQP11 DCLK3 IL17RA CPA3 TUBB KRT5 BACE1 HCN4 DARS1 IDO1 CDH8 PLXNA4 SCGB3A1 NRG2 NUTF2 GNAL RRM1 PLXNA1 SEMA4A CAV2 CCL18 PIK3CG KCNA4 NCOR1
HSP90AA1 VDR KIF1A MMP17 YWHAH SHMT1 PANX2 PTGES HCN1 HLA-DRB1 MMP7 LCK HMGB1 SLC22A10 NPC1 UAP1 EFNB1 ADAM33 XPR1 ADGRE1 SLC17A6 IL17C PLEK SPRY4 GCAT
DCX ALDH1A1 VEGFB HSPA9 TAS1R2 NSUN2 NOP2 PRSS8 PYY CMIP GABBR1 ADCY4 IFT88 CRP FPR2 VCP TNFRSF13B DSG1 CD69 NKX2-2 TSGA10 CDH4 CETN1 IL22 DVL3
SMPD1 LMO1 INA ADAM2 ADCY7 ARL2 UGT3A1 MKI67 SCNN1B UGT1A6 ATP7A PLCD1 RCOR1 OTX1 C1QBP RTN4RL2 GJC1 SLC8A1 PDCD1LG2 DPYSL3 DGCR8 SCN3A CD34 AKR1C3 NRXN1
ITPR3 HPCA GTF2IRD1 TAAR8 BAG1 CASS4 PER1 CNTN6 MUC1 GFRA1 MRI1 EPHX1 SNRPD1 NTF4 ADCY5 ROBO3 BRMS1 RNF11 SEPTIN2 ORMDL3 ARL2BP PTPRN CCL23 PLA2G7 OR10K1
FCER2 IYD MET FLII BRMS1L MC1R NIPBL CRY1 AQP2 GSTM1 LTA CAPN15 KCNC4 KRTAP1-3 GLUL MEA1 ADCY1 ADCY9 IL17RC CASP9 KRTAP1-1 KCNK6 CD46 ACP2 SLC4A9
IL33R TGFB3 PHIP NOX3 CELA3B SLC15A3 EPHA4 TRPV2 NUCB2 HLA-C MAPK3 TGFBR2 TBR1 NTN1 PAX9 SOX10 IGFBP6 MRPS7 PTS GRB2 CD5 TRPC1 ELAVL1 BMP4 NCF4
